Organism: Homo sapiens
Source: Human Phenotype Ontology gene annotations

Genes with this phenotype in their diseases (1):
- SLC31A1 (solute carrier family 31 member 1): neurodegeneration and seizures due to copper transport defect (OMIM:620306, 2/2)

Phenotype: Decreased CSF copper concentration
Concentration of copper in the cerebrospinal fluid (CSF) below the lower limit of normal.
Identifier: HP:0034823
Synonyms: Copper low in cerebrospinal fluid
Parent terms: is a Abnormal CSF ion concentration
